microRNA set: regulation of epithelial cell differentiation involved in kidney development (GO:2000696)
Species: Homo sapiens
Database: miEAA, GO Annotations indirect mature

microRNAs (64):
hsa-miR-105-5p hsa-miR-1182 hsa-miR-1200 hsa-miR-129-5p hsa-miR-1297 hsa-miR-197-3p hsa-miR-1976 hsa-miR-203a-5p hsa-miR-26a-5p hsa-miR-26b-5p hsa-miR-3159 hsa-miR-3184-3p hsa-miR-329-3p hsa-miR-362-3p hsa-miR-3672 hsa-miR-374a-5p hsa-miR-374b-5p hsa-miR-375-3p hsa-miR-3941 hsa-miR-3978 hsa-miR-412-3p hsa-miR-4258 hsa-miR-4279 hsa-miR-4324 hsa-miR-4329
hsa-miR-4465 hsa-miR-452-3p hsa-miR-4520-2-3p hsa-miR-4520-3p hsa-miR-4529-3p hsa-miR-4676-5p hsa-miR-4686 hsa-miR-4701-5p hsa-miR-4707-3p hsa-miR-4722-3p hsa-miR-4740-3p hsa-miR-4798-3p hsa-miR-487a-5p hsa-miR-487b-5p hsa-miR-515-3p hsa-miR-544b hsa-miR-552-3p hsa-miR-5689 hsa-miR-5700 hsa-miR-575 hsa-miR-586 hsa-miR-603 hsa-miR-6504-3p hsa-miR-6727-3p hsa-miR-6747-3p
hsa-miR-6754-3p hsa-miR-6767-3p hsa-miR-6768-5p hsa-miR-6778-3p hsa-miR-6858-3p hsa-miR-6864-3p hsa-miR-6869-5p hsa-miR-6870-3p hsa-miR-7151-3p hsa-miR-764 hsa-miR-7850-5p hsa-miR-7853-5p hsa-miR-8485 hsa-miR-873-3p
